Structure: ABalppappp
Species: Caenorhabditis elegans
Database: WormBase anatomy annotations
Description: embryonic cell
Identifier: WBbt:0006694
Parent terms: is a embryonic cell

Genes expressed here (4):
- egl-18 (Putative transcription factor egl-18): WBPaper00004833
- elt-6 (Transcription factor elt-6): WBPaper00004833
- hcp-3 (Histone H3-like centromeric protein hcp-3): uncertain, WBPaper00005281
- nhr-2 (Nuclear hormone receptor family member nhr-2): uncertain, WBPaper00002779

Genes expressed here: WBPaper00040986 (7):
zip-8, egl-27, myrf-2, R144.3, saeg-2, ceh-41, eef-1A.1

Genes expressed here: enriched, WBPaper00061340 (299):
acs-2, agr-1, AH9.3, air-1, air-2, aqp-6, asp-4, ast-1, atg-10, bath-38, bmk-1, brc-1, brd-1, C02B8.1, C03B8.2, C03B8.3, C04A11.2, C06E7.4, C08F1.10, C09G4.4, C16C4.18, C23H4.6, C24F3.2, C27A7.5, C32B5.18,
C32B5.6, C39E9.12, C40A11.4, C43D7.8, C45B11.9, C50F4.6, cank-26, capg-2, cav-1, ccep-97, cdc-25.1, cdh-12, cdk-1, cdl-1, cdt-1, ceh-32, ceh-8, ces-2, chaf-2, chat-1, cks-1, clec-214, clec-266, coel-1, coh-1,
cpf-1, crim-1, csa-1, csc-1, ctf-8, cutl-16, cutl-20, cutl-29, cyb-1, cyd-1, cyp-44A1, dex-1, div-1, dlc-3, dyf-7, E01G4.5, E02C12.11, ect-2, efl-3, egl-1, egl-43, elof-1, enu-3.1, epg-8, erh-2,
F02E9.3, F09E5.7, F19G12.1, F19G12.3, F21D9.11, F22E5.20, F26A1.1, F26A3.1, F26F4.8, F28H6.8, F31B12.4, F33H2.3, F37A4.2, F40F4.7, F43C11.6, F45E4.6, F53H1.4, F54E7.9, F58D2.3, fbxb-10, fbxb-100, fbxb-105, fbxb-111, fbxb-18, fbxb-37,
fbxb-42, fbxb-43, fbxb-44, fbxb-45, fbxb-50, fbxb-51, fbxb-54, fbxb-66, fbxb-70, fbxb-74, fbxb-85, fbxc-18, fbxl-2, fbxo-11.2, fipr-26, flh-3, frm-2, frm-4, frpr-21, fzy-1, gcna-1, gkow-1, gmn-1, gogo-1, gon-4,
gpr-1, hasp-1, hcp-1, hcp-2, hil-2, hil-3, him-1, his-24, his-60, hlh-14, hlh-3, hmg-1.1, hmg-6, htz-1, hyls-1, icln-1, icp-1, igcm-1, igcm-3, igcm-4, ins-2, ins-3, isw-1, JC8.4, K02B12.2,
K07F5.16, K08F4.3, kbp-2, kbp-3, kbp-4, klp-19, kmo-2, knl-2, lelo-3, lin-17, lin-35, lin-53, lipl-7, lsm-5, M01D1.12, M03B6.4, M110.9, M117.3, mans-2, mcm-4, mcm-7, mdss-1, mdt-18, mdt-20, mdt-30,
mel-28, mes-4, mis-12, mix-1, mrp-6, nasp-1, ncam-1, ncbp-1, ndc-80, nop-1, npp-16, nyn-2, orc-1, orc-4, orc-5, pcaf-1, pcn-1, pid-3, pif-1, plrg-1, pold-2, pole-4, pri-1, pri-2, R04A9.9,
R13A5.11, rab-10, rabr-1, rad-54.L2, rae-1, rfc-3, rgs-1, rnp-3, rol-8, rpb-3, rsa-1, rsa-2, sart-3, sas-4, sas-5, sas-7, sdc-3, sdz-10, sdz-11, sdz-4, sdz-9, set-1, sgo-1, shc-2, ska-3,
skpt-1, skr-21, smc-4, smrn-1, smu-2, snpc-1.1, sox-2, spd-2, spe-57, spig-12, srg-2, srh-145, sss-1, sws-1, swsn-2.2, swsn-9, sysm-1, T01G5.8, T02C1.2, T05B4.13, T16A1.10, T19B4.5, T22C8.3, T23F6.3, T27A1.2,
tbb-4, toe-2, tofu-6, top-2, tost-1, tpxl-1, ttc-4, ttc-5, ugt-50, uig-1, unc-129, unc-39, unc-59, unc-61, unc-84, unc-85, ung-1, vps-51, W01A11.7, W04A8.1, wapl-1, wdr-5.3, wee-1.3, Y106G6H.16, Y17D7C.1,
Y17D7C.6, Y23H5A.2, Y27F2A.8, Y37E11AL.3, Y43F4B.10, Y45G5AM.7, Y47G6A.15, Y47G6A.31, Y50E8A.5, Y53F4B.9, Y58A7A.5, Y64G10A.7, Y69A2AR.28, Y71F9AL.6, Y75B8A.18, ZC21.10, zhit-1, ZK1127.12, ZK1127.3, ZK355.2, ZK512.1, ZK930.6, ZK973.8, zyg-1
